MTCL1
Homo sapiens, miEAA, miRTarBase mature

microRNAs (4):
- hsa-miR-124-3p
- hsa-miR-181a-5p
- hsa-miR-382-5p
- hsa-miR-543
